GO term: interleukin-8 receptor binding
Species: Macaca mulatta
Database: Gene Ontology annotations
Description: Binding to an interleukin-8 receptor.
Identifier: GO:0005153
Parent terms: is a CXCR chemokine receptor binding
Child terms with annotated genes: CXCR1 chemokine receptor binding (1)
Aspect: molecular function
Evidence codes: IEA electronic annotation; ISS sequence or structural similarity

Genes annotated directly (1):
- CXCL8 (C-X-C motif chemokine ligand 8): enables, IEA; ISS

Further genes annotated to more specific terms (1):
CX3CL1
